# Creutzfeldt-Jakob disease

Organism: Rattus norvegicus
Source: Alliance of Genome Resources disease annotations
Evidence codes: IEA electronic annotation

A rare transmissible encephalopathy most prevalent between the ages of 50 and 70 years. Affected individuals may present with sleep disturbances, personality changes, ATAXIA; APHASIA, visual loss, weakness, muscle atrophy, MYOCLONUS, progressive dementia, and death within one year of disease onset. A familial form exhibiting autosomal dominant inheritance and a new variant CJD (potentially associated with ENCEPHALOPATHY, BOVINE SPONGIFORM) have been described. Pathological features include prominent cerebellar and cerebral cortical spongiform degeneration and the presence of PRIONS. (From N Engl J Med, 1998 Dec 31;339(27))

Associated genes (21):
- Eif2ak2 (eukaryotic translation initiation factor 2-alpha kinase 2): implicated via orthology, IEA based on EIF2AK2 (Hsa)
- Galc (galactosylceramidase): marker via orthology, IEA based on GALC (Hsa)
- Gucy1b1 (guanylate cyclase 1 soluble subunit beta 1): marker via orthology, IEA based on GUCY1B1 (Hsa)
- Mapt (microtubule-associated protein tau): marker via orthology, IEA based on MAPT (Hsa)
- Nefh (neurofilament heavy chain): marker via orthology, IEA based on NEFH (Hsa)
- Nefl (neurofilament light chain): marker via orthology, IEA based on NEFL (Hsa)
- Prnp (prion protein): implicated via orthology, IEA based on PRNP (Hsa), Prnp (Mmu)
- Ptgs1 (prostaglandin-endoperoxide synthase 1): marker via orthology, IEA based on PTGS1 (Hsa)
- Ptgs2 (prostaglandin-endoperoxide synthase 2): marker via orthology, IEA based on PTGS2 (Hsa)
- RT1-B (RT1 class II, locus B): implicated via orthology, IEA based on HLA-DQB1 (Hsa)
- RT1-Bb (RT1 class II, locus Bb): implicated via orthology, IEA based on HLA-DQB1 (Hsa)
- S100b (S100 calcium binding protein B): marker via orthology, IEA based on S100B (Hsa)
- Serpina3a (serine (or cysteine) peptidase inhibitor, clade A, member 3A): marker via orthology, IEA based on SERPINA3 (Hsa)
- Serpina3c (serine (or cysteine) proteinase inhibitor, clade A, member 3C): marker via orthology, IEA based on SERPINA3 (Hsa)
- Serpina3j (serine (or cysteine) peptidase inhibitor, clade A (alpha-1 antiproteinase, antitrypsin), member 3J): marker via orthology, IEA based on SERPINA3 (Hsa)
- Serpina3l (serine (or cysteine) peptidase inhibitor, clade A, member 3L): marker via orthology, IEA based on SERPINA3 (Hsa)
- Serpina3m (serpin family A member 3M): marker via orthology, IEA based on SERPINA3 (Hsa)
- Serpina3n (serpin family A member 3N): marker via orthology, IEA based on SERPINA3 (Hsa)
- Snca (synuclein alpha): marker via orthology, IEA based on SNCA (Hsa)
- Stx1a (syntaxin 1A): implicated via orthology, IEA based on STX1A (Hsa)
- Ywhag (tyrosine 3-monooxygenase/tryptophan 5-monooxygenase activation protein, gamma): marker via orthology, IEA based on YWHAG (Hsa)

Identifier: DOID:11949
Synonyms: CJD; Creutzfeldt Jacob Disease; Creutzfeldt Jacob syndrome; Creutzfeldt-Jakob syndrome; familial Creutzfeldt Jakob disease; familial Creutzfeldt-Jakob diseases
Parent terms: is a dementia; is a prion disease
